US9206139, 5
Homo sapiens, Probes & Drugs

Targets (10):
- ADAMTS4 (ADAM metallopeptidase with thrombospondin type 1 motif 4): biochemical pActivity 8.15
- MMP2 (matrix metallopeptidase 2): biochemical pActivity 5.33; cellular pActivity 5.33
- MMP3 (matrix metallopeptidase 3): biochemical pActivity 4.89; cellular pActivity 4.88
- MMP1 (matrix metallopeptidase 1): cellular pActivity 5.34
- ADAMTS5 (ADAM metallopeptidase with thrombospondin type 1 motif 5): biochemical pActivity 8.4
- MMP12 (matrix metallopeptidase 12): biochemical pActivity 7.15; cellular pActivity 7.15
- MMP8 (matrix metallopeptidase 8): cellular pActivity 7.27
- MMP14 (matrix metallopeptidase 14): biochemical pActivity 4.82; cellular pActivity 4.83
- MMP13 (matrix metallopeptidase 13): biochemical pActivity 5.32; cellular pActivity 5.32
- MMP9 (matrix metallopeptidase 9): cellular pActivity 5.12
